adenylate cyclase activator activity (GO:0010856)
Rattus norvegicus, miEAA, GO Annotations indirect mature

microRNAs (3):
- rno-miR-1-3p
- rno-let-7a-5p
- rno-miR-181d-3p
